# SNU201 CENTRAL NERVOUS SYSTEM

Organism: Homo sapiens
Source: Enrichr library Cancer Cell Line Encyclopedia
Set type: genes highly expressed in a cancer cell line relative to other lines
Resource: https://portals.broadinstitute.org/ccle/home

Genes (86):
A2M ANGPT2 ANGPTL7 ANKS1B APLN ARHGAP31 ARSF ASPA C5orf46 CCDC102B CDH4 CHI3L1 CHRDL1 COL14A1 COL8A2 CPA6 CRYGS CTNND2 CXCL14 DAPK2 DCLK2 DDO DIRAS3 DLX5 FABP7
FBXO32 FGFBP2 FRZB GALNT13 GFAP GPM6A GRIA3 HRCT1 IFITM10 IGF1 INAFM1 ITGA7 ITGA8 KCNMB1 KIRREL3 LOC100507008 LOC283547 LOC284998 LRP1B LSAMP MAFB MAP1A NDP NFASC NKAIN3
NT5DC3 PCDHB10 PCDHB15 PCDHB16 PCDHB17P PCDHB8 PCDHB9 PDE1C PI15 PIPOX PKD1L1-AS1 PLCD4 PLPP1 PLPP7 PLXNA4 POPDC1 PRICKLE2 PRND PRRX1 PSMG3-AS1 PTPRB ROM1 ROS1 RPRM SCRG1
SH3BGR SHROOM4 SLC24A2 SLC27A6 SLC2A12 SLC38A3 SLN TAB2 TEKT3 TMTC1 UNC5C
